# palmitoyl-(protein) hydrolase activity

Organism: Homo sapiens
Source: miEAA, miRPathDB GO Molecular function mature

microRNAs (1):
hsa-miR-145-5p
